# CTCF ASTROCYTEOFTHECEREBELLUM HG19

Organism: Homo sapiens
Source: ChEA3, ENCODE ChIP-seq library
Content: genes bound by the factor in one ENCODE ChIP-seq experiment

Putative targets (1491):
AAAS, AADAT, AANAT, AARS2, ABCA15P, ABCA17P, ABCA2, ABCA3, ABCC10, ABCD4, ABCE1, ABHD3, ABHD8, ABLIM3, ABR, ACBD7, ACCS, ACER2, ACKR3, ACOT13, ACYP2, ADAM17, ADAM30, ADAM32, ADCK5,
ADCYAP1, ADD2, ADGRG3, ADORA2B, ADPGK, ADPRS, ADSL, ADSS2, AFF1, AFMID, AGAP2-AS1, AGFG1, AGO1, AHCY, AHCYL1, AIF1L, AKAP1, ALAD, ALAS1, ALCAM, ALDH3A2, ALDH5A1, ALDH7A1, ALG10, ALG10B,
ALG13, ALG5, ALKBH2, ALKBH5, ALOXE3, ALPL, AMIGO3, ANKRD10, ANKRD18DP, ANKRD2, ANKRD30BL, ANKRD31, ANKRD46, ANKRD52, ANKRD6, ANKRD63, ANO3, ANO6, ANP32B, ANTXR1, ANXA2P2, ANXA7, AOX1, AP2A2, AP4B1,
AP4E1, APBA3, APBB2, API5, AQR, ARB2A, ARF4, ARHGAP22, ARHGDIA, ARHGEF16, ARID5A, ARL4A, ARL8B, ARMC12, ARMC5, ARPC3, ARSA, ARSJ, ARSK, ASB6, ASB8, ASF1A, ASNSD1, ATAD1, ATAD2B,
ATF7IP, ATG16L1, ATMIN, ATN1, ATP13A1, ATP5ME, ATP5MK, ATP6V0A1, ATP6V0D1, ATP6V1D, ATP6V1G2, ATP7A, ATXN3, ATXN7L1, AXIN1, B3GALNT2, B3GALT4, B3GLCT, B4GALNT1, BACE1, BACE2, BAK1, BANK1, BARX2, BATF2,
BBS10, BBS12, BBS5, BCAR3, BCAS4, BCL2L1, BCO2, BCRP2, BDH2, BECN1, BEND3, BICDL3P, BICRA, BIRC2, BIRC3, BLM, BMP1, BMPER, BMPR1B, BNIP1, BOD1L1, BOLA3, BOLA3-DT, BOLL, BPGM,
BTBD1, BTBD18, BYSL, C1QBP, C1QL4, C1R, C1RL, C1S, C2CD3, C2CD4A, CA13, CAB39, CAB39L, CADM1, CAGE1, CALB2, CALHM5, CAMK2D, CAMLG, CAMTA2, CAPN1, CAPN5, CAPN7, CAPZA2, CARM1,
CASP7, CASTOR3P, CATSPERD, CATSPERG, CBLN2, CBR4, CCBE1, CCDC142, CCDC144BP, CCDC149, CCDC59, CCDC6, CCDC63, CCDC69, CCDC7, CCDC83, CCDC90B, CCND1, CCNL2, CCNT1, CCPG1, CCT2, CCZ1B, CD274, CD55,
CD82, CD8A, CDC25B, CDC27, CDC37L1, CDC42BPG, CDC42SE1, CDC73, CDCA8, CDH11, CDIPT, CDK11A, CDK11B, CDK17, CDK20, CDK5RAP3, CDS2, CEBPB, CELF1, CELF5, CEMIP2, CENPF, CENPL, CEP120, CEP135,
CERCAM, CES3, CETN4P, CFAP251, CFAP58, CFL1P1, CGB1, CGRRF1, CHAC2, CHCHD5, CHD1L, CHD9, CHGB, CHRNA7, CIAO3, CIB2, CILK1, CISD3, CLCF1, CLCN3, CLDN1, CLDN6, CLGN, CLOCK, CLU,
CLUL1, CNIH1, CNNM3, CNNM4, CNOT10, CNTN5, COCH, COG2, COG8, COIL, COL21A1, COL6A4P1, COL8A2, COL9A2, COMMD8, COMTD1, COPS4, COPS8, COQ10A, COQ10B, COQ2, CORO1C, COX15, CPE, CPEB3,
CPNE3, CPNE4, CPSF1, CRACR2A, CRBN, CREB3L4, CREG2, CREM, CRLF3, CRYBB2P1, CSDE1, CSHL1, CSPP1, CSTF3, CT62, CTNNA2, CTR9, CUL5, CUTC, CUX1, CX3CL1, CXCL2, CXCL3, CYB561D1, CYB5R4,
CYP7B1, CYRIB, DAB2, DAGLA, DARS2, DCC, DCLRE1B, DCTN1, DCUN1D4, DDOST, DDX18, DDX20, DDX46, DDX47, DECR1, DEF6, DEF8, DENND4B, DET1, DGAT1, DGKA, DHRS13, DHRS4L1, DHRS7, DHX34,
DHX8, DIP2B, DIRC3, DMAC2, DNAH7, DNAJC11, DNLZ, DNM1, DNMBP, DNMT3A, DNTTIP1, DOC2GP, DOCK6, DOP1A, DPEP3, DPH7, DPP8, DPY19L1, DPYSL3, DRC2, DTD1, DTWD2, DUSP11, DYNC2H1, DYNLL1,
EARS2, ECE2, ECHDC2, ECI1, EDAR, EDN1, EEF2K, EFHD1, EHD1, EHD2, EHD3, EI24, EID2, EID2B, EIF1B, EIF1B-AS1, EIF2B4, EIF2D, EIF2S1, EIF3G, EIF4EBP3, EIF5B, ELAVL4, ELOVL7, EMC9,
EML3, EML5, ENDOG, ENOSF1, ENOX1, EP300, EPB41L4A-AS1, EPHA1, EPHA5, EPHB1, EPRS1, ERBB3, ERLIN2, ERMN, ERMP1, ERP29, ESPL1, ETS2, EXD1, EXD3, EXOG, EXOSC6, EXPH5, EXT2, EXTL3,
F2R, F5, FABP5, FADS1, FAF1, FAF2, FAM111A, FAM133B, FAM162A, FAM171B, FAM199X, FAM225A, FAM225B, FAM234B, FAM32A, FAM3C, FAM43A, FAM47E-STBD1, FAM50B, FAM66B, FAM66C, FAM66D, FAM76A, FAM8A1, FARP1,
FBXL8, FBXL9P, FBXO34, FBXO4, FBXO43, FBXO6, FBXW5, FCHO2, FGD6, FGFBP2, FHIP2A, FIBCD1, FIBP, FITM2, FLNB, FLRT3, FLT3LG, FNTB, FOXA3, FRA10AC1, FRG1, FRS3, FTSJ3, FUCA1, FUZ,
FXN, FXR1, FXR2, FXYD7, FYN, GAA, GABPB2, GALK1, GALNT14, GALNT16, GALNT18, GALNT4, GAPVD1, GATA6, GATAD1, GATB, GDE1, GDF15, GDPD1, GEMIN4, GFER, GFM1, GGACT, GGNBP1, GGT7,
GHITM, GLB1L3, GLIPR1L1, GLIPR1L2, GLUD2, GMFB, GNAI1, GNAS, GNPDA2, GOLIM4, GOSR1, GOT2, GPATCH2, GPKOW, GPR156, GPR160, GPR37, GPR37L1, GPRC5A, GPSM2, GRAMD1C, GRIK4, GRIN3B, GRK2, GRK4,
GRPR, GSTA4, GSTP1, GSTZ1, GTF2H2C, GTF2H2C_2, GTPBP10, GUCY1B1, GUCY2EP, GULP1, GUSBP1, GUSBP4, GYG1, GYS1, H1-1, H2AC25, H2BC26, H3C2, H4C4, HAUS6, HAUS7, HAX1, HBQ1, HCG11, HDDC3,
HEBP2, HECW2, HELQ, HIBCH, HIC1, HIF1AN, HINT3, HIVEP3, HLCS, HM13, HMSD, HNRNPUL1, HOOK2, HPD, HS1BP3, HS3ST1, HS3ST3B1, HSD17B6, HSD3B7, HSPA2, HSPA4L, HTR1E, HTR7, HYCC2, HYOU1,
IBA57, IER2, IER3, IFFO1, IFI27L2, IFT38, IFT46, IGBP1, IGF1R, IGFBP5, IGSF9, IKBKB, IL12A, IL1RAP, IL6R, INKA2, INO80D, INPP5E, INSYN2B, INTS1, IPO13, IPO9, IQGAP2, IRAG1-AS1, IRAK2,
IRAK4, IRF9, IRS1, ITGA1, ITGA10, ITGB3, IVNS1ABP, JADE1, JAK2, JKAMP, JRK, KAT2B, KAT5, KCNC1, KCNF1, KCNH1, KCNJ11, KCNJ6, KCNT1, KCNV1, KCTD12, KCTD18, KCTD6, KDELR1, KDM1A,
KDM3B, KHDC1, KHDRBS3, KHK, KIAA1328, KIF20B, KIF21A, KIF22, KIF27, KIFAP3, KIFBP, KITLG, KLHDC9, KMT2E-AS1, KNL1, KRI1, KRTCAP2, KY, LAMB2, LAMC3, LAMTOR1, LANCL2, LBX2, LCN10, LIMK2,
LINC00466, LINC00482, LINC00526, LIX1, LMBR1L, LMBRD1, LMO1, LMTK2, LPGAT1, LRIF1, LRP2, LRRC36, LRRC42, LRRC4C, LRRC59, LRRC71, LRRFIP2, LRRTM3, LRRTM4, LSG1, LSM11, LSM4, LUC7L2, LXN, MACROH2A2,
MALL, MAML2, MAP2, MAP2K1, MAP3K5, MAP4K2, MAP4K4, MAP4K5, MAPK14, MAPK1IP1L, MAPK8IP3, MAPKBP1, MAPT, MARCHF5, MARCHF7, MARVELD2, MAST1, MAT2A, MAT2B, MB, MB21D2, MCM3AP-AS1, MDC1, MDM2, MDP1,
MEAF6, MECR, MED12L, MED17, MED23, MED4, MELTF, MELTF-AS1, MEST, MESTIT1, METAP1, METTL14, METTL2A, METTL2B, METTL5, MICAL1, MICAL3, MIEN1, MIF4GD, MINDY2, MIPEP, MIR100HG, MIR1281, MIR130A, MIR1322,
MIR152, MIR155HG, MIR197, MIR22, MIR330, MIR3939, MIR449C, MIR4515, MIR4521, MIR663A, MIR942, MIS18BP1, MKKS, MKNK2, MLLT11, MMP10, MMP14, MND1, MOB1B, MOB3A, MOB3B, MORF4L2, MPPED2, MREG, MRGPRF,
MRM1, MRPL17, MRPL34, MRPL38, MRPL39, MRPL58, MRPS2, MRPS30, MRPS33, MT1DP, MTCH2, MTDH, MTERF1, MTHFD1L, MTMR6, MTMR9, MUS81, MYBBP1A, MYC, MYH10, MYH7B, MYO18A, MYO1B, MYO1D, MYSM1,
MZT2A, MZT2B, N4BP2, NAA20, NAAA, NABP2, NADK2, NAE1, NAPB, NBN, NBPF10, NCBP2, NCEH1, NCKAP1, NCKIPSD, NCOA3, NCOA4, NCOR1, NDST3, NDUFA6, NDUFAB1, NDUFAF4, NDUFB10, NDUFB11, NDUFB7,
NDUFV1, NECAP2, NEDD4, NEFL, NEK5, NEURL3, NFKBIA, NFKBIL1, NFS1, NFU1, NHEJ1, NHLRC1, NID1, NIP7, NIPAL3, NIPSNAP2, NKIRAS1, NLE1, NLRX1, NMT2, NMUR1, NOB1, NOC3L, NOL7, NOL9,
NOM1, NOP10, NOP14, NOXA1, NPPC, NPR1, NPY1R, NPY2R, NR2C1, NRG2, NSG2, NSMCE1, NSMCE4A, NSUN6, NTAQ1, NTHL1, NTRK2, NUAK2, NUCB1, NUDCD2, NUDT17, NUDT22, NUDT3, NUP107, NUP43,
NUS1, OCRL, ODAD1, ODAD3, OLFML2A, OLFML2B, OLFML3, OMA1, OPA1, OR2L13, OS9, OSBPL3, OSGEPL1, OTUD3, OVCA2, OXR1, OXTR, P2RY2, P4HA1, P4HA3, P4HTM, PABPC4, PAFAH2, PAIP2, PAK6,
PALM2AKAP2, PALM3, PANK2, PARL, PARM1, PARP1, PARP3, PAXBP1, PBLD, PCCB, PCDH15, PCDHAC1, PCDHB7, PCDHGA11, PCDHGA12, PCDHGA2, PCDHGA6, PCDHGA7, PCDHGA9, PCDHGB7, PCDHGC3, PCGEM1, PCGF5, PCNA, PCNX1,
PCP4, PCSK5, PDCD11, PDE4A, PDGFD, PDGFRL, PDRG1, PDS5A, PDS5B, PDSS2, PDZD9, PEG10, PELO, PFDN4, PGAM1, PHAX, PHKG1, PHLDA1, PHTF2, PIERCE2, PIGC, PIGH, PIGK, PIGO, PIK3IP1,
PIN1, PINK1, PIP5K1C, PIPOX, PIR, PKN3, PKNOX2, PLCB3, PLEKHJ1, PLPP3, PLPP6, PLXNB3, PMPCB, PMS2P4, POLDIP3, POLH, POLM, POLR1F, POLR2C, POLR2H, POLR2J3, POLR2J4, POLR3A, POLR3B, POLR3E,
POMT2, POPDC1, POU2F1, PPA2, PPARD, PPIF, PPIL4, PPM1F, PPME1, PPP1CB, PPP1R14A, PPP1R37, PPP1R3C, PPP1R9A, PPP2CB, PPP4R3B, PPP6C, PPT1, PRAME, PRELID1, PREP, PRKAA1, PRKAB2, PRKAG1, PRKCG,
PRKCH, PRKCQ, PRPF18, PRPF40B, PRPF6, PRPSAP1, PRR14, PRRC2C, PRSS30P, PSMB4, PSMB7, PSMC3IP, PSMD11, PSMD3, PSMD6, PTGER1, PTGS2, PTPN18, PTPN9, PTPRE, PTPRU, PUS7L, PXDC1, PXN, PXYLP1,
PYROXD1, QDPR, QRFP, QRICH1, QSER1, R3HCC1, RAB11A, RAB12, RAB14, RAB1A, RAB21, RAB24, RAB2B, RAB3IP, RABGGTA, RAD51D, RADIL, RALGAPA1, RAPGEF3, RARS1, RASGRP1, RBBP6, RBM10, RBM15B, RBM17,
RBM19, RBM34, RBM45, RBM48, RBM8A, RBPJL, RCAN2, REEP5, REPS1, RERG, RETREG2, RFFL, RGMB, RGPD5, RGPD8, RGS7BP, RGS9, RHOC, RHOJ, RHOT1, RHOT2, RIMS1, RINT1, RMDN1, RND1,
RND3, RNF123, RNF135, RNF141, RNF146, RNF150, RNF152, RNF214, RNF216, RNF216P1, RNF217-AS1, RNF224, RNF39, RNF7, RNLS, ROM1, ROMO1, ROR1, ROR2, RORA, RP9, RP9P, RPAP2, RPGR, RPIA,
RPL10A, RPL11, RPL23A, RPL23AP82, RPL24, RPL26, RPL26L1, RPL3, RPL36, RPL36A, RPL36A-HNRNPH2, RPL38, RPL5, RPLP0, RPP14, RPP40, RPRM, RPS15, RPS20, RPS3A, RPS4X, RRP1, RRS1, RSAD1, RSBN1L,
RSF1, RSL24D1, RSPO2, RTN4R, RUFY4, RWDD3, SAAL1, SAE1, SARAF, SAT1, SATB2, SCAF11, SCAF8, SCAMP1, SCAP, SCARA5, SCARNA2, SCG2, SCN2A, SCN3A, SCNN1G, SCO1, SCO2, SCRN2, SDC1,
SEC14L1, SEC24B, SEC62, SECISBP2L, SELENOM, SELL, SEMA3G, SEMA5B, SEPTIN2, SETD1A, SETD2, SETDB2, SF3A3, SFRP4, SGCE, SGCZ, SGPL1, SGSM3, SGTA, SH2B1, SH3BGRL3, SH3GL1, SH3GLB1, SH3PXD2A, SH3RF1,
SHC4, SHTN1, SIRT4, SKIC3, SLAIN2, SLC13A5, SLC14A2, SLC16A1, SLC16A14, SLC16A9, SLC19A1, SLC25A22, SLC25A38, SLC25A4, SLC25A44, SLC25A48, SLC25A5-AS1, SLC25A51, SLC26A6, SLC27A2, SLC29A3, SLC2A10, SLC30A5, SLC30A9, SLC35B2,
SLC35B4, SLC35E2B, SLC36A1, SLC37A4, SLC38A11, SLC39A1, SLC48A1, SLC5A10, SLC60A2, SLC61A1, SLC6A15, SLC9A4, SLITRK6, SMARCC2, SMARCD1, SMPD2, SMTNL2, SNAPC5, SNAR-G1, SNHG11, SNHG20, SNHG7, SNORA17A, SNORA17B, SNORD111B,
SNORD1C, SNRPD1, SNX13, SNX17, SNX19, SOAT1, SOCS2, SORL1, SPAST, SPATA20, SPATS2, SPECC1, SPEF1, SPEF2, SPG11, SPOCD1, SPOCK1, SPRYD4, SPRYD7, SRGAP1, SRGAP3, SRP9, SRRM3, SRSF10, SRSF3,
SRSF4, SRSF9, SRXN1, ST3GAL5, STAG1, STAG2, STAG3L4, STAM2, STAMBPL1, STARD10, STAU2, STEAP1, STEAP1B, STEAP2, STIM2, STIP1, STK4, STOML1, STX11, STYK1, SUFU, SUGT1P3, SULF2, SVIL, SVIP,
SWAP70, SYCE3, SYNE2, SYNM, SYS1, TAB1, TACR1, TAF12, TAF1B, TAF1C, TAFA2, TALDO1, TAMM41, TBCE, TBL2, TBPL1, TBX1, TBX6, TCAF1, TCAM1P, TCTN3, TDRD3, TDRD7, TDRKH, TEN1,
TEN1-CDK3, TEX261, TFAM, TGFB2, TGFBI, TGM2, THAP2, THAP8, THOC2, THOC5, THSD1P1, TIAM1, TIGD4, TIMCC, TIMM8B, TIPARP, TIPARP-AS1, TIPRL, TK1, TLCD1, TLE3, TLL2, TLR1, TLR10, TLR6,
TM2D3, TM7SF3, TMBIM1, TMC7, TMCO1, TMCO6, TMED3, TMEM106A, TMEM106C, TMEM116, TMEM120A, TMEM128, TMEM150C, TMEM179B, TMEM18, TMEM184A, TMEM184C, TMEM208, TMEM219, TMEM221, TMEM272, TMEM39B, TMEM44, TMEM51, TMEM65,
TMOD4, TMT1B, TMTC4, TNFRSF10D, TNFRSF21, TNIP2, TNR, TOMM20L, TOMM22, TOMM6, TOMM7, TOR2A, TOX4, TP53, TP53I11, TPD52L1, TPGS2, TPH2, TPPP3, TPST1, TRA2B, TRAF6, TRAM1, TRAPPC5, TRAPPC6A,
TRIB2, TRIM3, TRIM47, TRIOBP, TRMT11, TRO, TRPC4AP, TRPT1, TSC2, TSFM, TSLIG3C, TSPAN6, TSSK3, TTC27, TTC33, TTC5, TTC7B, TTLL4, TUBB2A, TUBG1, TUBGCP5, TUBGCP6, TUFM, TXNRD1, TYSND1,
TYW3, U2AF1, UBA6, UBA6-DT, UBE2D1, UBE2L6, UBE2O, UBE2Q2P1, UBE3D, UBFD1, UBL7, UBQLN4, UBR2, UBR7, UBTD2, UBXN2B, UBXN4, ULK3, UNC5CL, UQCRC1, USP15, USP2, USP4, USP51, USP53,
UTP25, UTP6, VCF2, VEZT, VGLL3, VIRMA, VPS13C, VPS13D, VPS18, VPS25, VPS36, VPS37D, VPS4A, VPS8, VTI1A, VTI1B, WARS2, WBP2, WDR41, WDR5B, WDR70, WFDC10A, WFDC3, WIF1, WIPF2,
WLS, WRAP73, WRNIP1, XPNPEP3, XPO5, XPR1, XTBD1, XYLB, YDJC, YKT6, YLPM1, YME1L1, YTHDC2, YTHDF2, ZBBX, ZBED11, ZBTB33, ZBTB45, ZC3H10, ZC3H12C, ZC3H12D, ZC3H13, ZC3H7A, ZC3H7B, ZC4H2,
ZCCHC4, ZDHHC1, ZDHHC18, ZDHHC6, ZDHHC8BP, ZEB2, ZFC3H1, ZFP36L1, ZFP64, ZFYVE16, ZNF114, ZNF138, ZNF140, ZNF180, ZNF184, ZNF212, ZNF219, ZNF221, ZNF236, ZNF25, ZNF256, ZNF266, ZNF268, ZNF280C, ZNF282,
ZNF34, ZNF341, ZNF346, ZNF354A, ZNF394, ZNF398, ZNF417, ZNF425, ZNF462, ZNF502, ZNF548, ZNF554, ZNF555, ZNF559-ZNF177, ZNF568, ZNF576, ZNF585A, ZNF593, ZNF594, ZNF607, ZNF611, ZNF620, ZNF638, ZNF674, ZNF69,
ZNF691, ZNF696, ZNF697, ZNF75D, ZNF761, ZNF765, ZNF767P, ZNF772, ZNF783, ZNF786, ZNF829, ZNF843, ZNF883, ZNHIT6, ZRANB2, ZSCAN12
